# acylcoenzyme

Organism: Homo sapiens
Source: Harmonizome dataset GeneRIF Biological Term Annotations
Set type: biological term
Association: gene-biological term associations from literature-supported statements describing functions of genes
Measurement: association by literature curation

Genes (14):
- ACADM (acyl-CoA dehydrogenase medium chain)
- ACADS (acyl-CoA dehydrogenase short chain)
- ACBD3 (acyl-CoA binding domain containing 3)
- ACBD5 (acyl-CoA binding domain containing 5)
- ACOX1 (acyl-CoA oxidase 1)
- ACSL5 (acyl-CoA synthetase long chain family member 5)
- ACSL6 (acyl-CoA synthetase long chain family member 6)
- DBI (diazepam binding inhibitor, acyl-CoA binding protein)
- PI4KB (phosphatidylinositol 4-kinase beta)
- PPARGC1A (PPARG coactivator 1 alpha)
- SCP2 (sterol carrier protein 2)
- SOAT1 (sterol O-acyltransferase 1)
- TGFB1 (transforming growth factor beta 1)
- UCP3 (uncoupling protein 3)
